GO term: melanocyte migration
Species: Gallus gallus
Database: Gene Ontology annotations
Description: The orderly movement of melanocytes from one site to another, often during the development of a multicellular organism. A melanocyte is a pigment cell derived from the neural crest. It contains melanin-filled pigment granules, which give a brown to black appearance.
Identifier: GO:0097324
Parent terms: is a epithelial cell migration
Aspect: biological process
Evidence codes: IEA electronic annotation

Genes annotated directly (1):
- KIT (KIT proto-oncogene, receptor tyrosine kinase): involved in, IEA
